# vitamin metabolic disorder

Organism: Danio rerio
Source: Alliance of Genome Resources disease annotations
Evidence codes: IEA electronic annotation

An inherited metabolic disorder resulting from a deficiency in vitamin or vitamin cofactor transport or metabolism.

Associated genes (2):
- slc5a6b (solute carrier family 5 member 6): implicated via orthology, IEA based on CG10444 (Dme), SLC5A6 (Hsa)
- slc5a6a (solute carrier family 5 member 6a): implicated via orthology, IEA based on CG10444 (Dme), SLC5A6 (Hsa)

Further genes annotated to more specific terms (24):
- slc46a1 (solute carrier family 46 member 1)
- dhrs3a (dehydrogenase/reductase 3a)
- tcn2 (transcobalamin II)
- pon1 (paraoxonase 1)
- pstpip1a (proline-serine-threonine phosphatase interacting protein 1a)
- ftcd (formimidoyltransferase cyclodeaminase)
- pstpip1b (proline-serine-threonine phosphatase interacting protein 1b)
- calr3a (calreticulin 3a)
- cd40lg (CD40 ligand)
- cbsa (cystathionine beta-synthase a)
- pnpo (pyridoxamine 5'-phosphate oxidase)
- mtr (5-methyltetrahydrofolate-homocysteine methyltransferase)
- mthfd1b (methylenetetrahydrofolate dehydrogenase (NADP+ dependent) 1b)
- gpx3 (glutathione peroxidase 3)
- ttpa (tocopherol (alpha) transfer protein)
- dhrs3b (dehydrogenase/reductase 3b)
- prdx1 (peroxiredoxin 1)
- cfl1 (cofilin 1)
- mmachc (metabolism of cobalamin associated C)
- mthfd1a (methylenetetrahydrofolate dehydrogenase (NADP+ dependent) 1a, methenyltetrahydrofolate cyclohydrolase, formyltetrahydrofolate synthetase)
- abcd4 (ATP binding cassette subfamily D member 4)
- thap11 (THAP domain containing 11)
- cbsb (cystathionine beta-synthase b)
- folr (folate receptor)

Identifier: DOID:0050718
Parent terms: is a inherited metabolic disorder
Child terms with annotated genes: cerebral folate receptor alpha deficiency (1); vitamin B12 deficiency (13); autoinflammatory syndrome with cytopenia, hyperzincemia, and hypercalprotectinemia (2); craniosynostosis-scoliosis syndrome (2); combined immunodeficiency and megaloblastic anemia with or without hyperhomocysteinemia (2); familial isolated deficiency of vitamin E (1); pyridoxamine 5'-phosphate oxidase deficiency (1); hereditary folate malabsorption (1); glutamate formiminotransferase deficiency (1)
